GO term: protein phosphatase type 2A complex
Species: Rattus norvegicus
Database: Gene Ontology annotations
Description: A protein complex that has protein serine/threonine phosphatase activity that is polycation-stimulated (PCS), being directly stimulated by protamine, polylysine, or histone H1; it constitutes a subclass of several enzymes activated by different histones and polylysine, and consists of catalytic, scaffolding, and regulatory subunits. The catalytic and scaffolding subunits form the core enzyme, and the holoenzyme also includes the regulatory subunit.
Identifier: GO:0000159
Synonyms: PP2A complex
Parent terms: is a protein serine/threonine phosphatase complex
Aspect: cellular component
Evidence codes: IBA biological aspect of ancestor; IDA direct assay; IEA electronic annotation; IMP mutant phenotype; ISO sequence orthology; ISS sequence or structural similarity

Genes annotated directly (13):
- Ier5 (immediate early response 5): part of, ISO
- Ppp2ca (protein phosphatase 2 catalytic subunit alpha): part of, IMP PMID:19029245; ISO
- Ppp2cb (protein phosphatase 2 catalytic subunit beta): part of, IEA; ISO
- Ppp2r1a (protein phosphatase 2 scaffold subunit A alpha): part of, IBA; ISO
- Ppp2r1b (protein phosphatase 2 scaffold subunit A beta): part of, IBA
- Ppp2r2a (protein phosphatase 2, regulatory subunit B, alpha): part of, IEA; ISS; IBA; ISO
- Ppp2r2b (protein phosphatase 2, regulatory subunit B, beta): part of, IDA PMID:12716901; IEA; IBA; ISO
- Ppp2r2c (protein phosphatase 2, regulatory subunit B, gamma): part of, IEA; IBA
- Ppp2r2d (protein phosphatase 2, regulatory subunit B, delta): part of, IEA; ISS; IBA; ISO
- Ppp2r3a (protein phosphatase 2, regulatory subunit B'', alpha): part of, IBA; ISO
- Ppp2r3b (protein phosphatase 2, regulatory subunit B'', beta): part of, ISO
- Ppp2r5c (protein phosphatase 2, regulatory subunit B', gamma): part of, IEA; ISO
- Ptpa (protein phosphatase 2 phosphatase activator): part of, ISO

Genes annotated directly: part of, IEA; IBA; ISO (4):
- Ppp2r5d (protein phosphatase 2, regulatory subunit B', delta)
- Ppp2r5a (protein phosphatase 2, regulatory subunit B', alpha)
- Ppp2r5b (protein phosphatase 2, regulatory subunit B', beta)
- Ppp2r5e (protein phosphatase 2 regulatory subunit B', epsilon)
